alx4
Homo sapiens, Harmonizome dataset GeneRIF Biological Term Annotations

ALX homeobox 4. This gene encodes a paired-like homeodomain transcription factor expressed in the mesenchyme of developing bones, limbs, hair, teeth, and mammary tissue. Mutations in this gene cause parietal foramina 2 (PFM2); an autosomal dominant disease characterized by deficient ossification of the parietal bones. Mutations in this gene also cause a form of frontonasal dysplasia with alopecia and hypogonadism; suggesting a role for this gene in craniofacial development, mesenchymal-epithelial communication, and hair follicle development. Deletion of a segment of chromosome 11 containing this gene, del(11)(p11p12), causes Potocki-Shaffer syndrome (PSS); a syndrome characterized by craniofacial anomalies, mental retardation, multiple exostoses, and genital abnormalities in males. In mouse, this gene has been shown to use dual translation initiation sites located 16 codons apart. [provided by RefSeq, Oct 2009] (NCBI Entrez Gene Database, 60529)

Set type: biological term
Association: gene-biological term associations from literature-supported statements describing functions of genes
Measurement: association by literature curation

Genes (4):
- ALX4 (ALX homeobox 4)
- HOXB2 (homeobox B2)
- HOXB4 (homeobox B4)
- SEPTIN9 (septin 9)
